Organism: Mus musculus
Source: Gene Ontology annotations
Aspect: biological process
Evidence codes: IMP mutant phenotype

Genes annotated directly (2):
- Gpr143 (G protein-coupled receptor 143): involved in, IMP PMID:18697795
- Zeb2 (zinc finger E-box binding homeobox 2): involved in, IMP PMID:24769727

GO term: regulation of melanosome organization
Any process that modulates the frequency, rate or extent of melanosome organization.
Identifier: GO:1903056
Synonyms: regulation of melanosome organisation
Parent terms: is a regulation of organelle organization
Regulates: regulates melanosome organization
